Organism: Homo sapiens
Source: Harmonizome dataset DISEASES Curated Gene-Disease Association Evidence Scores 2025
Set type: disease
Association: gene-disease associations by integrating evidence from manual literature curation
Measurement: association by literature curation

Genes (9):
AMER1 DROSHA IGF2 POU6F2 REST DGCR8 TP53 CTNNB1 WT1

Gene list: Nephroblastoma
A kidney cancer that affects the kidneys and typically located_in children. (Human Disease Ontology, DOID_2154)
